Organism: Homo sapiens
Source: Enrichr library BioPlex 2017
Set type: proteins that physically interact with the named protein or belong to its complex
Resource: http://bioplex.hms.harvard.edu/

Genes (13):
- CCNA2 (cyclin A2)
- CCND1 (cyclin D1)
- CCND2 (cyclin D2)
- CCND3 (cyclin D3)
- CDK1 (cyclin dependent kinase 1)
- CDK2 (cyclin dependent kinase 2)
- CDK3 (cyclin dependent kinase 3)
- CDK4 (cyclin dependent kinase 4)
- CDK5 (cyclin dependent kinase 5)
- CDK6 (cyclin dependent kinase 6)
- CDK7 (cyclin dependent kinase 7)
- CKS1B (CDC28 protein kinase regulatory subunit 1B)
- CKS2 (CDC28 protein kinase regulatory subunit 2)

Gene set: CDKN1B
